# substrate-dependent cell migration, cell extension

Organism: Homo sapiens
Source: Harmonizome dataset GO Biological Process Annotations 2015
Set type: biological process

The formation of a cell surface protrusion, such as a lamellipodium or filopodium, at the leading edge of a migrating cell. (Gene Ontology, GO_0006930)

Genes (7):
ABL2 CD2AP CTTN MYH10 NCK1 OPHN1 SDCBP

Link: http://amigo.geneontology.org/amigo/term/GO:0006930
